Organism: Mus musculus
Source: Gene Ontology annotations
Aspect: biological process
Evidence codes: IEA electronic annotation; IMP mutant phenotype; ISO sequence orthology; ISS sequence or structural similarity

Genes annotated directly (5):
- Abi3 (ABI family member 3): involved in, IMP PMID:26428302
- Cfl1 (cofilin 1, non-muscle): involved in, ISO; IEA
- Hrg (histidine-rich glycoprotein): involved in, ISS; ISO
- Plxnb3 (plexin B3): involved in, ISS; ISO; IEA
- Slit2 (slit guidance ligand 2): involved in, IEA; ISO

GO term: negative regulation of lamellipodium assembly
Any process that decreases the rate, frequency or extent of the formation of a lamellipodium, a thin sheetlike extension of the surface of a migrating cell.
Identifier: GO:0010593
Parent terms: is a regulation of lamellipodium assembly; is a negative regulation of plasma membrane bounded cell projection assembly; is a negative regulation of lamellipodium organization
Regulates: negatively regulates lamellipodium assembly
